Organism: Mus musculus
Source: CellMarker 2.0
Tissue: Embryo
Condition: normal

Marker genes (4):
- Nkx6-3 (NK6 homeobox 3): experiment (PMID 30787437)
- Grem2 (gremlin 2, DAN family BMP antagonist): experiment (PMID 30787437)
- Nrn1 (neuritin 1): experiment (PMID 30787437)
- Slc17a6 (solute carrier family 17 (sodium-dependent inorganic phosphate cotransporter), member 6): experiment (PMID 30787437)

Cell type: Postmitotic premature neuron, Embryo
Papers: The single-cell transcriptional landscape of mammalian organogenesis. Nature 2019 (PMID 30787437)
